GO term: proteasome core complex, beta-subunit complex
Species: Bos taurus
Database: Gene Ontology annotations
Description: The proteasome core subcomplex that constitutes the two inner rings of the proteasome core complex. An example of this component is found in Mus musculus.
Identifier: GO:0019774
Parent terms: is a protein-containing complex; part of intracellular anatomical structure; part of proteasome core complex
Aspect: cellular component
Evidence codes: IBA biological aspect of ancestor; IEA electronic annotation; ISS sequence or structural similarity

Genes annotated directly (3):
- PSMB3 (proteasome 20S subunit beta 3): part of, IEA; ISS; IBA
- PSMB7 (proteasome 20S subunit beta 7): part of, ISS
- PSMB1 (proteasome 20S subunit beta 1): part of, ISS

Genes annotated directly: part of, ISS; IBA (7):
- PSMB10 (proteasome 20S subunit beta 10)
- PSMB2 (proteasome 20S subunit beta 2)
- PSMB4 (proteasome 20S subunit beta 4)
- PSMB5 (proteasome 20S subunit beta 5)
- PSMB6 (proteasome 20S subunit beta 6)
- PSMB8 (proteasome 20S subunit beta 8)
- PSMB9 (proteasome 20S subunit beta 9)
